Regulator (lncRNA or gene): LASP1-AS
Species: Homo sapiens
Database: LncTarD

Positively regulated targets (1):
- LASP1 (LIM and SH3 protein 1): Hepatocellular carcinoma, cell proliferation(+);cell migration(+);cell invasion(+);cell metastasis(+); PMID 30677131
